Gene set: Cardiac Output, Low
Species: Homo sapiens
Database: Harmonizome dataset HuGE Navigator Gene-Phenotype Associations
Set type: phenotype
Association: gene-phenotype associations by automated GWAS curation
Measurement: genetic association by text-mining

Genes (12):
- AMPD1 (adenosine monophosphate deaminase 1)
- IL10 (interleukin 10)
- ACE (angiotensin I converting enzyme)
- IL6 (interleukin 6)
- LTA (lymphotoxin alpha)
- MMP2 (matrix metallopeptidase 2)
- APOE (apolipoprotein E)
- TNF (tumor necrosis factor)
- AGTR1 (angiotensin II receptor type 1)
- ADRB2 (adrenoceptor beta 2)
- EDN1 (endothelin 1)
- CYP11B2 (cytochrome P450 family 11 subfamily B member 2)
